Organism: Macaca mulatta
Source: Gene Ontology annotations
Aspect: cellular component
Evidence codes: IEA electronic annotation

Genes annotated directly (1):
- DENR (density regulated re-initiation and release factor): part of, IEA

Further genes annotated to more specific terms (1):
RPL38

GO term: translation initiation complex
A ribonucleoprotein complex that contains a ribosome, mRNA, and initiator tRNA; the functional ribosome is at the AUG, with the methionyl/formyl-methionyl-tRNA positioned at the P site.
Identifier: GO:0070992
Parent terms: is a ribonucleoprotein complex; part of cytoplasm
Child terms with annotated genes: eukaryotic 80S initiation complex (1)
